optic atrophy 3
Rattus norvegicus, Alliance of Genome Resources disease annotations

An optic atrophy characterized by optic atrophy and cataract that has material basis in heterozygous mutation in the OPA3 gene on chromosome 19q13.32.

Identifier: DOID:0111433
Synonyms: ADOAC; autosomal dominant optic atrophy type 3; OPA3; OPA3, autosomal dominant; optic atrophy 3, autosomal dominant; optic atrophy 3 with cataract
Parent terms: is a autosomal dominant disease; is a cataract; is a Hereditary Optic Atrophies
Evidence codes: IEA electronic annotation

Associated genes (1):
- Opa3 (outer mitochondrial membrane lipid metabolism regulator OPA3): implicated via orthology, IEA based on OPA3 (Hsa)
